Organism: Mus musculus
Source: Mouse Genome Informatics, Mammalian Phenotype annotations of single-gene genotypes

Genes whose perturbation gives this phenotype (1):
- Morc2a (microrchidia 2A): Morc2a<em1(IMPC)Wtsi>/Morc2a<em1(IMPC)Wtsi>

Further genes annotated to more specific terms (5):
- Chtop (chromatin target of PRMT1)
- Ehbp1l1 (EH domain binding protein 1-like 1)
- H13 (histocompatibility 13)
- Psph (phosphoserine phosphatase)
- Sh3pxd2a (SH3 and PX domains 2A)

Phenotype: abnormal celiac artery morphology
any structural anomaly of the short, thick trunk which arises from the front of the abdominal aorta immediately below the aortic opening in the diaphragm; it lies below the liver and on the upper border of the pancreas and branches into the left gastric, hepatic, and splenic arteries
Identifier: MP:0013854
Synonyms: abnormal celiac trunk morphology; abnormal coeliac artery morphology; abnormal coeliac trunk morphology; abnormal coeliaco-mesenteric trunk morphology; abnormal Haller's tripus morphology; abnormal truncus coeliacus morphology
Parent terms: is a abnormal systemic artery morphology
Child terms with annotated genes: absent celiac artery (5)
